Organism: Homo sapiens
Source: Harmonizome dataset CCLE Cell Line Gene Expression Profiles
Set type: cell line
Association: gene-cell line associations by differential expression of gene across cell lines
Measurement: gene expression by microarray

High expression (388):
RSPH14, METTL25, SLC44A5, XRCC4, ZNHIT6, RBM43, IQUB, STARD6, MBD5, ATRAID, SLC2A2, LOC284395, ATRNL1, IFT27, PHKA1-AS1, OR5I1, LRP1B, ORC4, KCND1, TMEM205, PTPRD, BCO2, ALDH1A1, GUCY1B1, LOC400620,
SLC2A13, LOC100507468, ADHFE1, SELENOO, CUL2, ST7-OT4, SLC37A3, C5orf47, ANKRD7, LOC401317, ZNF277, HOXA4, SLC2A4, AAGAB, NLGN1, LOC100507311, FTHL17, MALSU1, TBC1D8B, GDA, PCDHA6, CIMAP1A, ARHGAP6, DMGDH, NECTIN3-AS1,
BFSP1, DIRAS2, DCDC2, LOC100505918, LOC388780, RGS5, TCEAL8, ADAM10, BET1, VCAM1, ATXN10, LOC400654, HSD3B7, MRPS5, RAD21L1, PARG, P3H2, FLJ37035, CREB5, CCDC148, NUP210L, GH2, GRIA4, DRC10, ANXA1,
LINC02873, LOC100506675, MINDY2, RNF128, LOC441025, PRKD1, HACL1, SAMD13, MORC4, ANKRD30BL, DNAAF4, RYR3, TMEM219, SNORC, AHI1-DT, CTTNBP2, ADAMTS15, COX15, SYCE1L, NAT16, FRG1, PLPPR5, LINC01023, LOC100505609, AQP4,
LOC100129620, IFNA21, ZNF32-AS3, TLCD4, SNORA71B, MGC15885, GUCY1A1, CATSPERE, KCNJ16, CFAP206, DYDC2, PTCHD1, SLC16A4, CUTC, EFCAB5, EDEM2, CTSO, MYF5, COL4A4, LINC01565, IMMP2L, PCSK4, SLC41A1, BBC3, OR5K1,
NPHS2, PDE6B, CASK, C6, GARIN5B, SLC22A12, ZNF546, SHISA2, KAAG1, MRPL33, IQCK, SHISA9, UGCG, VLDLR, TERB1, HOTAIRM1, DEFB127, KLHL4, CPNE8, LOC100422737, CALCRL, NOVA1, LOC100507547, CFAP52, OPRD1,
ZXDA, SLC39A10, MKRN1, CHRNB3, NPY5R, LOC644135, ADAMTS9-AS1, TXNRD1, LOC286114, RPL32P3, IQCF2, PROCR, DPY19L1P1, RDH10, NME3, ODAD4, SLC17A1, HOGA1, MADCAM1, GLRB, HKDC1, ADGRG6, ASIC2, CLRN1-AS1, HSD17B14,
SSH2, MRI1, NPBWR2, TMEM256, ADAM7, HYAL6P, ZNF473CR, MTMR10, DKKL1, FBXL21P, KLHL13, FHIP2A, CFAP20DC, IGF2BP3, SERPINA2, HBP1, HCCS, TIPARP-AS1, SHROOM4, DMRTB1, LINC00458, PPP1R9A, TRAM1L1, TMEM252, LEMD1,
SLC17A4, SLC19A3, DNM1, GNRHR, SLC27A3, TAAR5, NR1H4, DNASE2B, THAP7-AS1, ARRDC3, HIBADH, LOC100506790, FAM227B, PATE2, LOC100506498, FAM171A1, POGLUT2, METTL15, LOC100289230, CELA2B, LINC01618, TMTC3, NKAP, CLDN16, CHRNB4,
KCNJ1, GPC6, FANK1, SLC25A35, NAPEPLD, OR12D3, LEP, HEXIM2, ZFAND5, ARHGAP24, TTLL6, GNAI1, CRH, RTP1, TPK1, CSN3, SACS-AS1, CHAD, COQ8B, MBL1P, CASQ1, RADX, MAPT-AS1, CDNF, KIF5A,
HYKK, PCSK5, NRCAM, PLK2, S100A7A, CCM2L, BICD1, DUSP5, DAOA-AS1, SAXO1, PKHD1, FAT4, IFNA2, PPP2R3A, TMEM106B, CDKN2B-AS1, CEP290, TERF1, CCT8L2, CRHR2, SLC25A3, CA2, PARD3, OR10J1, STX1B,
ANXA13, YAF2, LOC100288911, LINC02912, HCFC1R1, CAMK2A, GRM5, KRABD1-AS1, P2RY6, SCGB3A2, RDM1, PPM1J, LINC00477, FLJ32790, C20orf202, CDKL3, SPRY1, MS4A6E, LOC100505474, FAM174A, TWSG1, SCNN1D, LOC100289098, SAT2, PCA3,
ZNF717, GLS, SCIN, CASR, COL4A3, ZNF436-AS1, DNAJB8-AS1, NUP62CL, TRIM4, NR2F2, MEP1B, PCP2, ANKRD29, SEC24B-AS1, LRRC73, TMEM245, ZDHHC1, FLYWCH1, OR52D1, UNC45B, DPY19L1, ZNF608, TTTY11, LOC100505870, SLC22A9,
OR5E1P, EFCAB13, LMTK3, GSTM5, ANKRD33, IL22, TMPRSS11B, BCORP1, SUMF2, LDHB, CUEDC2, TINAG, GPRC6A, ZNF558, OR7A5, IL15, IFT38, LRRC74A, RBMX2, CHST9, ANKRD44, LOC100507501, NMUR2, PAPPA, SLC17A3,
LRFN5, MCTS1, MID2, KSR2, LRRC23, MINAR1, ACHE, NPNT, FIGN, TFPI2, PCDH15, IFNA1, FPR2, LYRM9, ZBTB41, LOC100507316, NPY1R, ZBTB12, WBP2NL, LONRF2, SERPINA6, IFT74, ARMC12, CCNO, TAAR9,
FSHB, OR2K2, CNBD1, LOC285819, LAMA1, EPHA5, FIBCD1, DHX58, AHCYL1, MUSK, ZNF3, BICC1, CFAP47

Low expression (212):
ADD1, RNF19A, PSMD5, FXR1, NUMA1, NR2C2, HDAC1, PKNOX1, CAPN7, NDUFAF6, UBE3C, MAPK14, HTT, EPO, FAM193A, WWP2, BRD2, SUMO3, QDPR, HS3ST6, NXF1, RCHY1, SPAG5, SETD2, CPSF1,
PIGY, MTF1, SIGLEC11, CHKA, PATL1, FBXL6, TMEM131L, RYBP, BEGAIN, GSKIP, TPRKB, C6orf89, SCFD1, BANP, PPFIA1, NAP1L4, EXOC5, LTO1, EED, RAB1B, EIF4G2, PTPMT1, PLEKHF2, TRDV3, KLC1,
ING5, TNFRSF4, DGKZ, ZSWIM3, SZRD1, TNIP2, CDYL, FASTKD1, MED20, ILRUN, CAB39, DPP3, SMARCB1, UVRAG, TLR9, DR1, BAG6, ZNF266, CSRP1, STIP1, HK1, RAF1, CYP51A1, USP24, ZNF740,
NOP14, GMEB1, PAGE1, HSPA6, PNRC2, GGTA1P, KDM2A, AZIN1, CMTR1, DHX38, MRPS28, CYP20A1, UBXN2A, PER2, RPP40, KCTD20, FBXO31, ANKFY1, CLN6, MPHOSPH6, SMG5, NFKBIL1, MRPS6, PRKRA, SNX16,
ANKS1A, ENY2, MUS81, MACO1, SOCS4, WRNIP1, USP49, CCDC142, BRF2, ZNF551, CLK1, MARCKSL1, NUMB, ENKD1, UBR2, MBD3, ZNF304, KTI12, ZNF211, ASNSD1, ARFGAP2, XRCC3, LRR1, RNF220, AKT1,
TRIM40, AGO2, MAX, SS18L2, KMT5B, SMC4, MTMR9LP, DNAJC5, DDX19A, MAPK1, MTDH, CREB1, TSPYL4, TRAPPC10, PRPF3, UTP23, CEP76, SAV1, HSF1, NR2F6, PEX3, SNX1, CCNE2, HSP90AB1, SCAF4,
LOC653160, ATPSCKMT, CHMP1A, SART1, ITFG2, WASHC5, ZBED5, RANBP9, YTHDF3, PSMG1, SDHAF2, SLC75A1, HAT1, RBM4B, ILKAP, NSD1, AGO1, IRX1, CLSTN1, SETD3, ROCK1, WEE1, NRF1, DDX5, ZHX1,
TRMT61A, EFL1, WDR6, CHTF8, SLC7A6, RABIF, CNOT9, HSF4, INTS9, SP2, PPP1CA, PHF10, SLC7A5, RRP7A, SUGP1, PTH, RLBP1, ARFGAP1, CHD1L, RASD1, RANGAP1, NPIPB15, PHRF1, MEN1, NAE1,
PRPF19, CCDC85C, ATXN1L, ZNF235, ZNF548, UBR1, SFTA1P, C3orf38, PSPC1, ZNF252P, GCH1, TMEM259

Gene list: 253J
Human bladder transitional cell carcinoma cell line. (BRENDA Tissue and Enzyme Source Ontology, BTO_0004796)
